Gene list: DNAJC5
Species: Homo sapiens
Database: Harmonizome dataset Pathway Commons Protein-Protein Interactions
Description: DnaJ (Hsp40) homolog, subfamily C, member 5. This gene is a member of the J protein family. J proteins function in many cellular processes by regulating the ATPase activity of 70 kDa heat shock proteins. The encoded protein plays a role in membrane trafficking and protein folding, and has been shown to have anti-neurodegenerative properties. The encoded protein is known to play a role in cystic fibrosis and Huntington's disease. A pseudogene of this gene is located on the short arm of chromosome 8. [provided by RefSeq, Nov 2010] (NCBI Entrez Gene Database, 80331)
Link: http://www.ncbi.nlm.nih.gov/gene/80331
Set type: interacting protein
Association: protein-protein associations from low-throughput or high-throughput protein-protein interaction data
Measurement: association by data aggregation

Genes (69):
CPLX1, TM9SF1, SLC35F6, IST1, ATP6V1C1, CHMP2B, STXBP1, FTH1, FLOT1, CD63, STOM, MYO1D, MITD1, ATP6V1B2, NRF1, LAMP1, GNB1, ATP6V1H, VAMP8, CHMP4B, HSPA4, VCL, RAB22A, ATP6V1B1, CFTR,
ATP6V0A1, ATP6V1D, RAB35, LAMP2, STX8, S100A11, MYOF, NCSTN, VTI1B, ATP6V1A, ECE1, MYO3B, RIMS1, CHMP5, CHMP3, CD9, ATP6V1E1, PKP4, CTSD, DNAJC13, VAMP7, STX1A, CHMP1A, RRAS, SCARB2,
GBA1, TACSTD2, STUB1, SERPINA3, SNAP25, GGH, MYO1B, CHMP1B, UBC, TMEM192, LAMTOR1, TFRC, ATP6V1G1, PLBD1, VAMP2, TMOD3, PRKACA, RALB, BANF1
